Organism: Homo sapiens
Source: Rat Genome Database disease ontology annotations
Evidence codes: EXP inferred from experiment; IAGP association of genotype and phenotype

Genes annotated directly (1):
- RPIA: EXP from CTD; IAGP from ClinVar; IAGP from OMIM; 3 more

Disease: Ribose 5-Phosphate Isomerase Deficiency
Identifier: DOID:9005223
Synonyms: DEFICIENCY OF RIBOSE-5-PHOSPHATE ISOMERASE; Ribose-5-P isomerase deficiency; RPIA-RELATED CONDITION
Parent terms: is a polyneuropathy; is a carbohydrate metabolic disorder; is a Leukoencephalopathies
